Organism: Homo sapiens
Source: ChEA3 tissue library, circulatory
Content: genes co-expressed with the factor in samples of this tissue

Co-expressed genes (300):
RPS2P46, MTCYBP18, EEF1DP5, OSTF1P1, HNRNPA1P11, CTAG1A, RPL7P7, HERC2, SNRPGP2, GPC5, SNRPEP2, KNOP1P4, CTAG1B, FLT4, DCHS1, SIM1, AC114755.7, SNX5P1, HERC2P2, PIEZO1P1, RP11-514P8.7, F2R, VWF, MMRN1, FSTL5,
LINGO2, TXNDC5, RPSAP53, PPIAP3, CNN2P1, RPS20P5, PPIAP13, RP11-805F19.4, RP11-83J16.3, RPL7P1, AC010646.3, PPP1R14BP3, CTB-147C22.3, RHOB, BTBD6P1, CCL15-CCL14, PPIAP16, RP1-89D4.1, DCAF12L1, BMP4, ERMP1, TBC1D16, RP11-757H14.2, DPEP3, VWFP1,
CTNND1, MEGF8, CABIN1, RP11-371A22.1, HNRNPA1P38, PIEZO1, SUMO1P3, ST6GAL1, MGAT5, HTR1B, CUL9, RP11-79L9.2, GDF7, MCTP1, MAP3K3, NUMA1, ZBED1, PRRC2B, TNN, STAB1, AC140076.1, COL4A2, AC018738.2, SEMA3G, BCL2L10,
RGS7BP, CICP16, DOCK1, CYCSP39, EHMT1, NSD1, RPS3AP41, EXTL3, DUSP23, NOS2, HMGN2P11, LRRC32, HYOU1, RP4-641G12.4, TRRAP, MED12, DIPK2B, SLC5A4, CDC42BPB, RP11-157J24.1, RP11-752P2.2, ANKS1A, KIF13B, MAL2, C1QTNF5,
SCARA3, AGAP3, WRNIP1, CTBP2P6, RP11-345J13.1, SCAP, JRK, DPEP1, AC006486.9, FGD5, EPHB2, RP11-60C6.5, CAD, ZC3H7B, HYAL2, MYO5BP1, CTD-2192J16.24, HTT, GPS2P1, BCR, RP1-273G13.1, ASRGL1, SIPA1, MED24, EFEMP1,
ZNF346, CTD-2545G14.7, RP11-574F21.3, PHF8, PLCG1, GPR143, ADD1, THEM6, CHD3, SPNS2, FGF19, HSPG2, RP11-831H9.11, ATP9A, RP5-877J2.1, TNFRSF10C, SCRN1, TLE1P1, BMP6, APP, SEMA6B, ELAPOR2, FAT4, AC027682.1, CNNM3,
XXYLT1, SHROOM1, EML3, ABCG2, GIMAP1, SEMA6C, TRAPPC9, EPHB4, PKD1L1, LRATD2, GRK6P1, UBE2SP1, RP11-162P23.2, NAGS, JCAD, CDH5, ECE1, INTS1, ZNF609, TLE2, RP11-815J4.7, AC002310.13, CTC-398G3.2, ARAP3, RPS4XP15,
TAOK2, PPP1R26, CABLES1, SRRM3, UBE2SP2, ZZEF1, PIM3, ZIC3, GJC3, RCC2P6, MTOR, TUBGCP3, SLC25A5P1, PTPRD, MMRN2, DGCR2, TECPR1, TIPE1, TYK2, FAM91A3P, SUN2, ATP5MC1P5, IP6K1, ACE, ZFYVE26,
PSMC1P7, PLXND1, UPF1, RP11-606P2.1, CRAMP1, ATXN7L3, FAM43A, SRCAP, TMEM235, ODAD2, GATA2, GTF3C1, SUSD1, USP22, LGMNP1, CADPS2, HIP1R, HPDL, LRP5, COL18A1, TIE1, HNRNPA1P28, TBC1D14, MFNG, REPIN1,
AC255361.1, DIPK1B, SMG5, EEF1GP1, TOMM40L, POMC, CLEC14A, CLSTN3, AC021016.7, THSD7A, BLTP2, EXOC6, HAPLN3, ARHGEF17, GRK2, NPM1P23, APH1A, IGLL3P, RP11-64K7.1, TEAD2, EHMT2, AC011330.5, AC007325.3, AC023491.1, MATN3,
ARVCF, GIMAP8, PNPLA6, SAMD14, RAB43, MAP3K11, MVB12B, MADD, DOCK9, LMNB2, BTF3P4, BMX, UNC13B, AC002310.11, DNAJC5G, RP11-109L13.1, RP11-420H19.3, CHMP7, RP5-1022E24.6, SH3TC1, PHETA2, MYLK2, HAUS4, SETDB1, MARCHF8,
HNRNPA1P20, PTCHD3P2, FBH1, ZNF74, MPDZ, CNN2P12, PCDH1, HERC2P9, NOTCH1, RPSAP14, EEF1A1P1, NUDCD3, MS4A8, NPLOC4, ALDH1A1, HLA-K, SH2D3C, RP11-452G18.2, TAL1, PDGFB, FAM228A, TPMTP1, NSD2, GTPBP6, H6PD

Transcription factor: ZFAT (zinc finger and AT-hook domain containing)
